carbohydrate derivative binding
Nakaseomyces glabratus CBS 138, Gene Ontology annotations

Binding to a carbohydrate derivative.

Identifier: GO:0097367
Parent terms: is a binding
Child terms with annotated genes: nucleoside binding (4); chitin binding (2); ribonucleotide binding (500); fructose-6-phosphate binding (1)
Aspect: molecular function
Further genes annotated only to more specific terms: 505
Evidence codes: IEA electronic annotation

Genes annotated directly (2):
- CAGL0K08558g: enables, IEA
- PGI1 (glucose-6-phosphate isomerase): enables, IEA
